# Autoimmune Retinopathy

Organism: Homo sapiens
Source: Harmonizome dataset DisGeNET Gene-Disease Associations
Set type: disease
Association: gene-disease associations curated from genetic association studies
Measurement: genetic association by data aggregation from genome-wide association and other genetic association studies

Genes (10):
- DPYSL5 (dihydropyrimidinase like 5)
- ENO2 (enolase 2)
- ERG (ETS transcription factor ERG)
- ENO1 (enolase 1)
- IL6 (interleukin 6)
- CXCL9 (C-X-C motif chemokine ligand 9)
- CD40LG (CD40 ligand)
- AIRE (autoimmune regulator)
- RCVRN (recoverin)
- IL10 (interleukin 10)

Link: https://www.disgenet.org/browser/0/1/0/C3203657
